Organism: Macaca mulatta
Source: Gene Ontology annotations
Aspect: molecular function
Evidence codes: IBA biological aspect of ancestor

Genes annotated directly (1):
- HAMP (hepcidin antimicrobial peptide): enables, IBA

GO term: iron ion transmembrane transporter inhibitor activity
Binds to and stops, prevents, or reduces the activity of an iron ion transmembrane transporter.
Identifier: GO:0097690
Synonyms: iron channel inhibitor activity
Parent terms: is a transporter inhibitor activity
